# SJ000202381

Organism: Homo sapiens
Source: DGIdb

Targets (4):
- GLP1R (glucagon like peptide 1 receptor): DTC
- NPC1 (NPC intracellular cholesterol transporter 1): DTC
- RAB9A (RAB9A, member RAS oncogene family): DTC
- TAAR1 (trace amine associated receptor 1): DTC
